tight junction assembly
Canis lupus familiaris, Gene Ontology annotations

A cellular process that results in the aggregation, arrangement and bonding together of a set of components to form a tight junction. A tight junction seals cells together in an epithelium in a way that prevents even small molecules from leaking from one side of the sheet to the other.

Identifier: GO:0120192
Synonyms: occluding cell junction assembly; occluding junction assembly
Parent terms: is a cell-cell junction assembly; is a tight junction organization
Child terms with annotated genes: bicellular tight junction assembly (17); tricellular tight junction assembly (2)
Aspect: biological process
Evidence codes: IBA biological aspect of ancestor; IEA electronic annotation; IMP mutant phenotype

Genes annotated directly (6):
- PATJ (PATJ crumbs cell polarity complex component): involved in, IMP PMID:15738264; IEA; IBA
- CLDN5 (claudin 5): involved in, IBA; IEA
- DSG3 (desmoglein 3): involved in, IEA
- CLDN18 (claudin 18): involved in, IBA
- CLDN11 (claudin 11): involved in, IBA
- MPDZ (multiple PDZ domain crumbs cell polarity complex component): involved in, IBA; IEA

Further genes annotated to more specific terms (19):
ECT2 CDH5 CLDN3 ESAM ILDR1 POF1B LSR MARVELD2 OCLN TJP1 OCEL1 RAB13 CTNNB1 CLDN1 TBCD CLDN9 CLDN6 PECAM1 DLG1
